Organism: Homo sapiens
Source: Enrichr library BioPlanet 2019
Set type: genes taking part in a curated pathway
Resource: https://tripod.nih.gov/bioplanet/

Genes (9):
AOX1, HBA1, HBA2, MB, MT-CO1, NOS1, NOS2, NOS3, XDH

Gene list: Nitric oxide effects
